# increased cell population proliferation in brain

Organism: Xenopus laevis
Source: Xenbase phenotype annotations

An increased occurrence of cell population proliferation in brain.

Genes whose perturbation gives this phenotype (1):
- barhl1.L (BarH like homeobox 1 L homeolog): morpholino injection PMID:38860486

Identifier: XPO:0135066
